Organism: Homo sapiens
Source: CellMarker 2.0
Tissue: Breast
Condition: Breast Cancer

Marker genes (6):
- KIT (KIT proto-oncogene, receptor tyrosine kinase): experiment (PMID 34611125)
- ESR1 (estrogen receptor 1): experiment (PMID 34611125)
- KRT17 (keratin 17): experiment (PMID 34815798)
- CD24 (CD24 molecule): experiment (PMID 34611125)
- KRT14 (keratin 14): experiment (PMID 34611125, 34815798)
- PGR (progesterone receptor): experiment (PMID 34611125)

Cell type: Basal cell, Breast, Breast Cancer
Cell Ontology: CL:0000646
Papers: Single-cell RNA sequencing reveals cell heterogeneity and transcriptome profile of breast cancer lymph node metastasis. Oncogenesis 2021 (PMID 34611125) | Dissecting the heterogeneity and tumorigenesis of BRCA1 deficient mammary tumors via single cell RNA sequencing. Theranostics 2021 (PMID 34815798)
